# increased susceptibility to xenobiotic induced morbidity/mortality

Organism: Rattus norvegicus
Source: Rat Genome Database, Mammalian Phenotype annotations

decrease in the amount of a compound foreign to living organisms required to cause death or diseased state

Genes whose perturbation gives this phenotype (1):
- Nfe2l2 (NFE2 like bZIP transcription factor 2): PMID:27071940

Identifier: MP:0009766
Synonyms: decreased resistance to xenobiotic induced morbidity/mortality; increased sensitivity to xenobiotic induced morbidity/mortality
Parent terms: is a increased susceptibility to induced morbidity/mortality; is a abnormal xenobiotic induced morbidity/mortality
